# DuP 734

Organism: Homo sapiens
Source: Probes & Drugs

Targets (9):
- ADRA1A (adrenoceptor alpha 1A): biochemical pActivity 7.68
- ADRA1B (adrenoceptor alpha 1B): biochemical pActivity 7.68
- ADRA1D (adrenoceptor alpha 1D): biochemical pActivity 7.68
- DRD2 (dopamine receptor D2): biochemical pActivity 5.79
- HTR1A (5-hydroxytryptamine receptor 1A): biochemical pActivity 4.36
- HTR2A (5-hydroxytryptamine receptor 2A): biochemical pActivity 7.18
- HTR2B (5-hydroxytryptamine receptor 2B): biochemical pActivity 7.82
- HTR2C (5-hydroxytryptamine receptor 2C): biochemical pActivity 7.82
- SIGMAR1 (sigma receptor chaperone 1): biochemical pActivity 8.0
